# negative regulation of phosphate metabolic process

Organism: Bos taurus
Source: Gene Ontology annotations
Aspect: biological process
Evidence codes: IEA electronic annotation

Any process that stops, prevents, or reduces the frequency, rate or extent of the chemical reactions and pathways involving phosphates.

Genes annotated directly (1):
- EPM2A (EPM2A glucan phosphatase, laforin): involved in, IEA

Further genes annotated to more specific terms (20):
ADIPOQ, AIDA, CHP1, CIB1, DMTN, DNAJA1, DNAJC3, FABP4, FKBP1A, GSKIP, INPP5K, INSM1, ITGB1BP1, PPIA, PRR5L, SOCS4, SOCS5, STK38, URI1, ZGPAT

Identifier: GO:0045936
Synonyms: down regulation of phosphate metabolic process; down-regulation of phosphate metabolic process; downregulation of phosphate metabolic process; negative regulation of phosphate metabolism
Parent terms: is a negative regulation of metabolic process
Regulates: negatively regulates phosphate-containing compound metabolic process
Child terms with annotated genes: negative regulation of dephosphorylation (3); negative regulation of phosphorylation (18)
